Organism: Saccharomyces cerevisiae S288C
Source: Gene Ontology annotations
Aspect: molecular function
Evidence codes: IBA biological aspect of ancestor; ISS sequence or structural similarity

Genes annotated directly (1):
- ACP1: enables, IBA; ISS PMID:8394042

GO term: acyl carrier activity
Binding an acyl group and presenting it for processing or offloading to a cognate enzyme. Covalently binds the acyl group via a phosphopantetheine prosthetic group and mediates protein-protein interactions with the enzyme conferring specificity. The acyl carrier protein (ACP) presents substrates to enzymes involved in fatty acid biosynthesis or in polyketide secondary metabolite biosynthesis.
Identifier: GO:0000036
Synonyms: ACP phosphopantetheine attachment site binding involved in fatty acid biosynthetic process
Parent terms: is a ACP phosphopantetheine attachment site binding; is a phosphopantetheine-dependent carrier activity
